# glycochenodeoxycholate sulfotransferase activity

Organism: Mus musculus
Source: Gene Ontology annotations
Aspect: molecular function
Evidence codes: EXP inferred from experiment; IEA electronic annotation

Catalysis of the reaction: 3'-phospho-5'-adenylyl sulfate + glycochenodeoxycholate = adenosine 3',5'-diphosphate + glycochenodeoxycholate 7-sulfate + H+.

Genes annotated directly (1):
- Sult2a8 (sulfotransferase family 2A, dehydroepiandrosterone (DHEA)-preferring, member 8): enables, EXP PMID:28442498; IEA

Identifier: GO:0033876
Parent terms: is a sulfotransferase activity
